PALM (Homo sapiens): relations recorded in MSigDB transcription factor motif sets

PALM has its expression controlled by FOXF2; FOXO1; FOXO4; GATA1; ITGAL; LEF1; PITX2; TCF3.